Organism: Gallus gallus
Source: Gene Ontology annotations
Aspect: biological process
Evidence codes: IEA electronic annotation; ISS sequence or structural similarity

Genes annotated directly (3):
- DAB1 (DAB1, reelin adaptor protein): involved in, IEA
- LHX1 (LIM homeobox 1): involved in, IEA; ISS
- RELN (reelin): involved in, IEA

GO term: lateral motor column neuron migration
The orderly movement of a lateral motor column neuron from one site to another. A lateral motor column neuron is a motor neuron that is generated only on limb levels and send axons into the limb mesenchyme.
Identifier: GO:0097477
Parent terms: is a spinal cord motor neuron migration
